GO term: ribonucleoprotein complex
Species: Arabidopsis thaliana
Database: Gene Ontology annotations
Description: A macromolecular complex that contains both RNA and protein molecules.
Identifier: GO:1990904
Synonyms: protein-RNA complex; RNA-protein complex; RNP
Parent terms: is a protein-containing complex
Child terms with annotated genes: spliceosomal complex (167); telomerase holoenzyme complex (3); sno(s)RNA-containing ribonucleoprotein complex (22); small nuclear ribonucleoprotein complex (93); ribonuclease P complex (4); preribosome (73); RNAi effector complex (2); ribosomal subunit (318); signal recognition particle (12); pre-snoRNP complex (1); cytosolic translation preinitiation complex (23)
Aspect: cellular component
Further genes annotated only to more specific terms: 627
Evidence codes: IBA biological aspect of ancestor; IDA direct assay; IEA electronic annotation

Genes annotated directly (4):
- RBP-DR1 (RNA-binding protein-defense related 1): part of, IEA; IBA
- PAB2 (poly(A) binding protein 2): part of, IEA; IBA
- AT5G46920 (Intron maturase, type II family protein): colocalizes with, IDA PMID:19946041
- AT1G03457 (RNA-binding (RRM/RBD/RNP motifs) family protein): part of, IEA; IBA

Genes annotated directly: part of, IEA (13):
EMB1687, LARP6b, AT2G47610, La2, LARP6a, AT1G64880, AT5G20160, EMB2770, LARP6c, AT3G62870, La1, AT4G22380, AT4G12600

Genes annotated directly: part of, IBA (21):
- SVR3 (elongation factor family protein)
- AT5G63120 (P-loop containing nucleoside triphosphate hydrolases superfamily protein)
- PAB7 (poly(A) binding protein 7)
- AT2G35410 (RNA-binding (RRM/RBD/RNP motifs) family protein)
- PAB1
- AT3G22980 (Ribosomal protein S5/Elongation factor G/III/V family protein)
- AT5G66010 (RNA-binding (RRM/RBD/RNP motifs) family protein)
- PAB6 (poly(A) binding protein 6)
- TEL2 (terminal EAR1-like 2)
- FCA (flowering time control protein FCA)
- RH20 (DEA(D/H)-box RNA helicase family protein)
- LOS1 (Ribosomal protein S5/Elongation factor G/III/V family protein)
- EMB2785 (elongation factor family protein)
- PAB3 (poly(A) binding protein 3)
- AT3G12915 (Ribosomal protein S5/Elongation factor G/III/V family protein)
- TEL1 (terminal EAR1-like 1)
- AT3G20890 (RNA-binding (RRM/RBD/RNP motifs) family protein)
- PAB4 (poly(A) binding protein 4)
- PAB5 (poly(A)-binding protein 5)
- PAB8 (poly(A) binding protein 8)
- AT1G45100 (RNA-binding (RRM/RBD/RNP motifs) family protein)
